Organism: Homo sapiens
Source: Harmonizome dataset Pathway Commons Protein-Protein Interactions
Set type: interacting protein
Association: protein-protein associations from low-throughput or high-throughput protein-protein interaction data
Measurement: association by data aggregation

Genes (1196):
RPS6KA4, RAB8A, UMPS, STRN3, HNF4A, MYH14, CRKL, SF3A1, PRKDC, ROCK2, RAI14, PHACTR4, AFG3L2, PTGES2, ANXA2, U2AF1, RHOC, SRSF5, ELMO1, TUBA4A, YWHAQ, AKAP1, RIGI, NBN, NAP1L4,
RHOG, CES2, HNRNPA0, RAB5A, ANPEP, EXOSC6, LDLRAP1, DNMT1, PSTPIP2, GATAD2B, NUDC, SLK, ACTL6A, EXOSC10, PLCB3, PARP1, GEMIN6, TNPO1, KIF27, HMGB1, TARDBP, LRRC57, NCOR1, PPP5C, PICALM,
PPM1G, MX1, HNRNPF, SLC25A5, PRKAG1, NUP153, AP3B1, S100A9, RACK1, ABCF1, ATRX, SRP19, NOLC1, IQGAP2, CAD, SET, OXSR1, PRKAR2A, SART1, GLUD1, MAP2K3, CDK3, BUB1, GULP1, PSMC5,
NACC1, SF3A3, MORF4L1, SFPQ, UPF2, RBM10, UBA5, BUB1B, SENP3, KIF11, LGALS4, WASHC3, HUWE1, ACSL1, TUBGCP2, NAP1L1, RUVBL2, PABPC1, UBE2M, POLR2E, PCF11, CLTA, PITPNB, THRAP3, EIF2S1,
API5, DDX19B, PSMC4, NUP98, TRRAP, YEATS4, XRN2, DDX17, EDC4, YWHAG, PFKFB2, MYC, PIKFYVE, SMARCA5, VAT1, NSUN5, PSMD13, PSMC6, NFIC, G3BP1, IPO8, PARVB, UBN1, SUMO3, CLPB,
MED13, SCP2, PFKL, YLPM1, MINPP1, EWSR1, NUCLEOLIN, RPL14, WDR5, RFC5, PTBP2, PTBP1, PRP4K, ARCN1, MED12L, TFRC, COG1, HLA-A, TPR, SRSF11, RALB, PLCD3, ELP4, LTN1, MTA3,
MYO15B, NUDT21, FASN, RAB10, CSTF1, LRRC1, GCN1, TSG101, PLIN3, LRRC47, AIFM1, SART3, WDR18, COPS7A, RFC4, PRCC, KMT2D, TPX2, RBBP7, LRPPRC, KIF5B, ECT2, LRWD1, RBM14, PLA2G4A,
MVP, NCKAP1, USP7, CNOT3, CAPZA2, CCNC, SNRPA1, LRRFIP1, CCT8, TPM3, BCLAF1, RPS25, PYCR2, BRD2, EXOC4, MED20, RAD50, ADD1, AFG2A, DDB1, CNOT1, BAG6, SNW1, DDX42, RTN4,
SPEN, GPN1, TRIM21, SEC31B, DHCR7, EPB41L2, SMC1A, MARCKS, GOLGA2, ALDH3A2, FAR1, CST4, DMAP1, MED15, PRPF19, PKP3, HIRA, LMNA, BZW2, PELO, CIP2A, RAN, SHROOM3, KIFBP, PSMD12,
EPPK1, GNB3, UBL4A, VPS35, BRD4, HNRNPA3, ATP5F1A, SREK1, EEF1A1, FBXO38, RAB14, FERMT1, ELAVL1, RPL19, TUBB1, COPS2, APMAP, DIAPH1, LASP1, PPP1CA, DNAJB12, COPG1, RNF130, CHD4, UBE2Q1,
YWHAZ, PPT1, RIOK1, NOMO1, RBM39, RBMX, DEPDC7, ABCF3, WIZ, PWP1, WASHC2C, VPS51, PAICS, ATAD3B, SOX2, ENO1, GMPS, RNF185, SFI1, CSTF3, TRIP12, SHC1, RDX, INTS6, SRSF3,
NDC80, SCRIB, VRK1, ACSL3, HACD3, ETF1, SUCLA2, EIF4A1, SCYL2, SNRNP70, GET3, MYL12A, ATP5PB, LAS1L, IPO7, CDK1, MSH6, ERCC6L, RPL23A, RAB11B, DIAPH3, USP39, CCT4, PPP2R1A, UBA1,
RNF2, NCLN, FUS, PARP4, EPB41, GNE, TUBGCP4, RNF32-DT, BUB3, TKFC, MYO1F, EIF4A2, ILK, LMAN2, TUBA1C, NCAPH, COMT, NDUFS2, PPFIA1, MYO1C, KANSL1, SNRPA, NOP58, SCFD1, FLNC,
LMBR1, KDM3B, USP14, PRPF8, SMARCC2, SMARCC1, TP53I3, SMC4, DNAAF5, CWC15, CUL2, CUL1, HNRNPM, SRSF2, NIPBL, DOCK7, TOMM70, CLTCL1, PAK1, PSMD2, SRP54, EIF3L, HNRNPA2B1, HTATSF1, CPSF1,
OSBP, ORC3, CAPG, NAA15, EXOC1, MED24, RAC1, DHRS7B, SUPT16H, GSDME, CPSF2, LETM1, KIF3A, STT3A, RAC2, APOL2, KPNA1, PUF60, THAP1, MYH9, RPN1, POLR3E, SETD3, GOLGB1, UBE3C,
CDK19, PRPF40A, PPL, ACIN1, MAPK3, RUVBL1, BPNT1, INTS3, ATAD3A, STIP1, PPP2R2A, HNRNPD, MYO1E, XPO7, NUP107, ATP5PO, BABAM1, SERBP1, GET4, ARFGEF2, MTX1, KPNB1, RAB21, ADNP, HNRNPH1,
ETV6, EIF4G2, MEPCE, RPS13, PPIL4, POLR1C, CCT6A, ANAPC2, HAX1, AXIN1, POLR2B, MON2, STAT3, EXOC3, DHX9, CDC73, USP19, RAD21, SEH1L, SF3B1, NAT10, NCOR2, CTNNA1, VAC14, BAZ1A,
BCAP31, G6PD, DPM1, STT3B, MAGED2, THOC2, MED25, RAVER1, DCTN2, SMARCD1, RAD23B, YWHAB, RING1, BRIX1, NCAPG, PTGFRN, ARL2, SRP9, ANAPC1, ARHGEF2, KIF4A, CBS, BRD8, POLR3D, PAK4,
ARF5, XPO6, HNRNPK, BRCC3, NSDHL, INTS12, INTS1, MYL6, RDH13, EFHD2, TMPO, DHRS7, SRSF4, MYBBP1A, MED13L, GLMN, AURKA, PLS1, MED16, MAX, PSMC3, TRAP1, ZNF638, CHMP4B, GTPBP4,
LUC7L2, PRPF6, CPSF7, DOCK5, ACTG1, CYFIP1, VIM, COMMD5, SEPTIN2, POLD1, AFG2B, RTCB, DDX39A, ACACA, TRIM28, RXRB, VSNL1, SMC3, ATP6V1C1, CHD8, PPM1D, NSF, RAB1A, DHX15, SORBS1,
RPS3, MVB12A, SMG1, TUBB, SEC31A, DDX19A, HECTD1, TAOK1, ECPAS, EIF2D, NRG1, AIMP1, HSPA5, LAP3, XRCC6, WRNIP1, RANBP2, COASY, TMEM161A, XPO5, KIF2C, PBRM1, GNA14, RIF1, MTA2,
TOR1AIP1, ABRAXAS2, GTF3C1, MLKL, FLNB, ACTN1, PPIA, ITGB4, PDXK, PCNA, PURA, DNAJA2, RFX1, RBBP4, GNPAT, TAF12, TIAL1, PGRMC2, ARHGEF1, RPL3, IQGAP3, RPL7A, PNN, KPNA2, TTK,
MELK, MATR3, FAF1, WASHC4, RAD18, EIF3B, XPO4, SNX1, IK, DDX23, ATP1A1, SNUPN, ANXA11, KLC1, HADHA, HSPD1, SRP72, PSMC2, MED29, HSPA8, YTHDC2, VASP, SARNP, HSP90AA1, KLC4,
TRUB1, CLPX, POLR2A, THOC1, NLRX1, RACGAP1, ELP1, TPT1, SPTLC2, AP2B1, DCTN1, DSTN, RBM4, NCS1, MCM6, STK24, ABO, CLTC, CYB5R3, DDX46, PDIA3, DOCK8, TAF5L, VPS36, PPP2R1B,
TCP1, ZNF207, MYL12B, TLN2, TUBG1, COPS8, UBD, DPF2, EPS8L2, G3BP2, EMD, SF3B2, TPD52, NCAPD2, RBM7, VPS33B, ITGB1, TMX1, FCSK, ARRB1, MED12, MYL6B, MED17, YWHAE, LPCAT1,
ATM, PCBP1, HSPA12A, ARL8B, NR2C2, SLC7A5, CDKN2AIP, METTL13, VCP, HSPA1B, UCHL5, CLASP1, ATP6V1B2, STX7, AP3D1, CKAP5, RAB15, EIF2S3, MED23, TRIP13, FNTB, SMARCAD1, DYNC1LI1, SYMPK, ARID1A,
CPNE3, MTREX, CPSF3, HNRNPAB, MED9, PARVA, SELENBP1, AKR7A2, NRF1, STAG1, PPIB, PLEC, VTA1, AGR2, SCCPDH, PRPS2, SAMHD1, HDAC2, NTPCR, CLPTM1, SERPINB6, MDN1, SMC2, MED14, MAPK8,
PLRG1, YY1, SRPRB, RFC2, PELP1, HELLS, CANX, ARHGEF7, CDC20, PIP, ERAL1, HNRNPA1, RPL31, FANCD2, SPTBN1, PLEK2, SCAF8, TAF1, ST13P4, RAB2A, DOCK1, POLE, SHOC2, RAB5C, AP1B1,
CCT3, SNRPD3, RAB7A, SEPTIN11, CD46, MED26, STAU1, WNK1, CPNE1, HIP1R, STAT1, GPS2, CCDC22, NFKB2, VPS4B, EIF2S2, ATP5F1B, CD9, GPA33, WASF2, ANXA7, RAB5B, RPL12, ANXA1, ARAP1,
TOX4, PABPN1, TRMT1L, METTL18, EIF3H, TTC39B, EIF5B, LRRC40, ITGA6, SMN2, ARFIP1, PUM2, POGZ, MYO1B, IFRD1, TRAFD1, AKAP8, EEFSEC, RCOR1, CNOT10, PDCD10, MED4, DNM2, SRP14, MYO1D,
CCT2, HAUS7, RSU1, HNRNPC, RBM15, ANP32B, SSRP1, FHOD1, DDX21, ITGA3, MACF1, MBD3, ATP2A2, GTF3C3, ANXA4, IQGAP1, KLHDC2, KNL1, PGRMC1, EXOC2, SPTLC1, SEC23A, USP48, RFC3, WAPL,
RPRD1B, LRRC59, FLNA, CARD10, ALYREF, COPS6, HSP90AB1, TRAPPC3, NACA, RPL22, ANXA6, ATP5F1C, CUL3, PSMD11, PTBP3, SNAPC4, AUP1, XPO1, ATP6V1H, PUM1, SPTAN1, IPO5, COG4, MROH1, TALDO1,
RPL24, AP2A2, COPB1, RABL6, TIMM50, TAGLN2, KIF5A, CHD7, UBQLN1, EZR, ACTN4, SQSTM1, TAF9, STAG2, ARGLU1, FIP1L1, DNM1L, PSMD3, ILF3, UBE2S, NPM1, ARF1, BCL7C, DDX39B, CPSF4,
STARD10, DDX1, CSE1L, ZC3HC1, RAE1, RCC2, PLXNB2, EPB41L3, ATR, XPOT, CAPRIN1, STAB1, EIF3I, SMARCB1, KDM1A, HLTF, IFIT5, DIDO1, NELFB, SNX12, KTI12, RPL36, RPLP0, SCAMP3, HDAC1,
TAF15, EIF2B4, SNRPE, EIF3E, SGTA, ASAH1, VPS33A, ANLN, AKAP8L, HIC2, OSBPL8, RAB11A, SRRM2, MARK2, DCAF4, NIBAN2, RPL13, GTF3C4, ACTR1A, RBM17, CERS1, PSMC1, FYTTD1, COPS3, HSPA6,
PTER, BZW1, MED8, NUP210, GTPBP1, TBC1D15, RPL8, TBL1XR1, COPS5, MAP4, HNRNPU, PRRC1, SMARCA2, SPAG5, PKM, WDR33, NEDD4, ATP2B4, DTYMK, FNTA, CLCC1, PRDX1, KHDRBS1, SNX2, SERPINH1,
MYO6, ELF2, CDC42BPB, COPA, TUBB4B, SH3GL2, EXOC5, ORC2, ZBTB7C, ATP6V1E1, AHNAK, TM9SF4, NELFCD, APBB1IP, AURKB, SRSF7, CCDC6, MAP2K2, PFKP, SYNCRIP, EIF4A3, IPO9, MAP7, NR2F6, SUGT1,
CLDN3, BTAF1, PFKM, CNN2, MAD1L1, SRSF1, SCO2, RPS14, ZWILCH, UBQLN2, PLK1, ARF4, GEMIN4, COPZ1, RAB4A, B3GNT1, RNF17, RANGAP1, TUBA3E, NUP155, BRD7, GSPT1, COG6, ACSL4, SETX,
LDHA, TMED9, NR2F2, MAP2K7, U2SURP, SRSF6, PCNT, PYGB, SEPTIN9, DDOST, CFL1, ARHGDIB, COPS4, SEPTIN7, CCNB1, DOCK2, TBCD, GDPD1, GTF3C5, CHD1L, PRKCA, HDGF, CDC42, SF3B3, ENAH,
NF1, SUMO1, MYH11, GSK3B, SEC24C, SF3B4, TLN1, PRPF3, NUP37, RAB6A, U2AF2, COPS7B, FDFT1, CTTN, C11orf58, HBS1L, ABI1, BABAM2, EHMT1, SND1, CDK12, CCT5, NUP93, ATP1B3, HSPB1,
EIF3G, ARHGAP1, CSK, SMCHD1, SCML2, ILF2, SSUH2, HNRNPR, SLC3A2, CNOT12, CCT7, PGAM5, DNAJC13, HM13, GPAT4, CCNT1, C11ORF48, NUP205, MOGS, CDK9, KIF21A, EBNA1BP2, CLP1, DDX3X, CASP10,
MAP2K4, MTDH, EPHX1, STX3, LMO7, HEATR1, PDLIM7, TUBA1B, AGPS, CAPZB, SIN3A, AP3S1, ATP6V1A, PKN2, HLA-B, AQR, DDX41, BLM, UNC45A, SNRNP200, RBBP5, MORF4L2, DYNC1LI2, CLINT1, SERPINB1,
ERCC1, RPS19, PSMD1, EIF4B, ACSS2, CASP3, GDI1, HSP90B1, MAPK1, UBE2N, ESYT2, COPG2, CHD3, NADSYN1, FIG4, SMARCE1, DDX20, DDX5, HSD17B12, RPL4, MSH2, RFX5, SF3A2, PHGDH, PAXIP1,
RPS18, CHMP2A, MARCKSL1, MCMBP, SNRPB2, IPO4, CHERP, SNRNP40, PLAA, KNTC1, YBX3, MCM4, DSP, CYP51A1, RBM45, PPP6C, WDR11, SIRT7, PTPN1, MCM5, NIPSNAP1, MPP2, ZNF326, ACTA2, DDX47,
ARPC3, MAGEE2, USP24, MLH1, FANCI, SRRM1, LIMS1, PTOV1, SNRPD1, ITPK1, ESYT1, EHD4, UPF1, SACM1L, ZW10, SAR1B, FAF2, SEC23B, USO1, NDUFS3, ANAPC7, PCBP2, PIP4K2C, TMOD3, UBC,
TUBB3, SLC25A3, GAPDH, DRG1, CDC5L, PDCD6IP, INTS8, PDCD6, CHEK1, TUBGCP3, ACTR2, CAND1, EHD1, GBE1, MED27, TNFAIP2, SUPV3L1, COPB2, TANC2, RALY, NUF2, CD44, MSN, CAPZA1, EML4,
NONO, CDC27, INTS13, TTI1, YME1L1, CDC23, RPS6KB2, CD81, FEN1, DYNC1H1, USP10, GNAS, TWF1, DHX8, CUL4A, BID, DYNC1I2, EXOC7, SUMO2, CDC16, LDHB, SEC61A1, RDH11, DDX6, GATAD2A,
OLA1, TUFM, CTNND1, MRE11, UBE2O, HDLBP, BCAS2, DNAJA1, GTF3C2, PIK3R4, APEX1, EFTUD2, FUBP1, ITGA2, UBXN1, HLA-C, SEC22B, GTF2I, ACTB, LENG9, ARFGEF1

Set: SRP68
signal recognition particle 68kDa. This gene encodes a subunit of the signal recognition particle (SRP). The SRP is a ribonucleoprotein complex that transports secreted and membrane proteins to the endoplasmic reticulum for processing. The complex includes a 7S RNA and six protein subunits. The encoded protein is the 68kDa component of the SRP, and forms a heterodimer with the 72kDa subunit that is required for SRP function. Alternatively spliced transcript variants encoding multiple isoforms have been observed for this gene, and three pseudogenes of this gene are located within the Smith-Magenis syndrome region on chromosome 17. [provided by RefSeq, May 2012] (NCBI Entrez Gene Database, 6730)
Link: http://www.ncbi.nlm.nih.gov/gene/6730
